Organism: Candida albicans SC5314
Source: Gene Ontology annotations
Aspect: molecular function
Evidence codes: IBA biological aspect of ancestor; IEA electronic annotation

Genes annotated directly (1):
- CAALFM_C703780CA: enables, IEA; IBA

GO term: nitronate monooxygenase activity
Catalysis of the reaction: ethylnitronate + O2 = acetaldehyde + nitrite.
Identifier: GO:0018580
Synonyms: nitronate:oxygen 2-oxidoreductase (nitrite-forming) activity
Parent terms: is a oxidoreductase activity, acting on single donors with incorporation of molecular oxygen, incorporation of one atom of oxygen (internal monooxygenases or internal mixed function oxidases)
